# REST (RE1 silencing transcription factor)

Organism: Homo sapiens
Source: TFLink, small-scale evidence

Targets (32):
- CHGB (chromogranin B): chromatin immunoprecipitation assay, inferred by curator [GTRD, ReMap, TRRUST]; PMID 27924024, 29087512, 29126285, 19118055
- CACNA1H (calcium voltage-gated channel subunit alpha1 H): chromatin immunoprecipitation assay, inferred by curator [GTRD, ReMap, TRRUST]; PMID 27924024, 29087512, 29126285, 22431737
- SYN1 (synapsin I): chromatin immunoprecipitation assay, inferred by curator [GTRD, ReMap, TRRUST]; PMID 29087512, 21693630, 29126285, 27924024
- STAT1 (signal transducer and activator of transcription 1): chromatin immunoprecipitation assay, inferred by curator [GTRD, ReMap, TRRUST]; PMID 23598529, 29087512, 29126285, 27924024
- OPRM1 (opioid receptor mu 1): chromatin immunoprecipitation assay, inferred by curator [GTRD, TRRUST]; PMID 15322094, 19913583, 29087512, 27924024
- LIN28A (lin-28 RNA binding posttranscriptional regulator A): chromatin immunoprecipitation assay, inferred by curator [GTRD, ReMap, TRRUST]; PMID 27924024, 29087512, 29126285, 22532168
- GJD2 (gap junction protein delta 2): chromatin immunoprecipitation assay, inferred by curator [GTRD, ReMap, TRRUST]; PMID 27924024, 29087512, 29126285, 14565956
- GLRA1 (glycine receptor alpha 1): chromatin immunoprecipitation assay, inferred by curator [GTRD, ReMap, TRRUST]; PMID 29087512, 29126285, 27924024, 12944912
- DYRK1A (dual specificity tyrosine phosphorylation regulated kinase 1A): chromatin immunoprecipitation assay, inferred by curator [GTRD, ReMap, TRRUST]; PMID 29087512, 29126285, 27924024, 21252229
- VIP (vasoactive intestinal peptide): chromatin immunoprecipitation assay, inferred by curator [GTRD, ReMap, TRRUST]; PMID 15009665, 29087512, 29126285, 27924024
- SCG3 (secretogranin III): chromatin immunoprecipitation assay, inferred by curator [GTRD, ReMap, TRRUST]; PMID 27924024, 29087512, 29126285, 19118055
- KCNQ2 (potassium voltage-gated channel subfamily Q member 2): chromatin immunoprecipitation assay, inferred by curator [GTRD, ReMap, TRRUST]; PMID 27924024, 29087512, 29126285, 20926649
- NELL1 (neural EGFL like 1): chromatin immunoprecipitation assay, inferred by curator [ReMap, TRRUST]; PMID 29087512, 16330548, 29126285
- TUBB3 (tubulin beta 3 class III): chromatin immunoprecipitation assay, inferred by curator [GTRD, ReMap, TRRUST]; PMID 29126285, 22159867, 22684772, 27924024, 29087512
- TAC3 (tachykinin precursor 3): inferred by curator [TRRUST]; PMID 29087512, 19539370
- AR (androgen receptor): chromatin immunoprecipitation assay, inferred by curator [GTRD, ReMap, TRRUST]; PMID 29087512, 24163104, 29126285, 27924024
- PCSK1 (proprotein convertase subtilisin/kexin type 1): chromatin immunoprecipitation assay, inferred by curator [GTRD, ReMap, TRRUST]; PMID 27924024, 29087512, 29126285, 19118055
- CARTPT (CART prepropeptide): chromatin immunoprecipitation assay, inferred by curator [GTRD, ReMap, TRRUST]; PMID 27924024, 29087512, 29126285, 18485095
- KCNN4 (potassium calcium-activated channel subfamily N member 4): chromatin immunoprecipitation assay, inferred by curator [GTRD, ReMap, TRRUST]; PMID 29087512, 29126285, 27924024, 16209944
- TAC1 (tachykinin precursor 1): inferred by curator [TRRUST]; PMID 19246391, 29087512, 12220737
- TPH2 (tryptophan hydroxylase 2): chromatin immunoprecipitation assay, inferred by curator [GTRD, ReMap, TRRUST]; PMID 29126285, 29087512, 17613521, 27924024
- BDNF (brain derived neurotrophic factor): chromatin immunoprecipitation assay, inferred by curator [GTRD, ReMap, TRRUST]; PMID 29126285, 27924024, 18075316, 29087512, 18518926
- GRIN1 (glutamate ionotropic receptor NMDA type subunit 1): chromatin immunoprecipitation assay, inferred by curator [GTRD, ReMap, TRRUST]; PMID 29126285, 10640675, 29087512, 27924024, 15950782, 12887696
- PENK (proenkephalin): chromatin immunoprecipitation assay, inferred by curator [GTRD, ReMap, TRRUST]; PMID 29087512, 21832040, 29126285, 27924024
- AVP (arginine vasopressin): inferred by curator [TRRUST]; PMID 29087512, 12220737
- VGF (VGF nerve growth factor inducible): chromatin immunoprecipitation assay, inferred by curator [GTRD, ReMap, TRRUST]; PMID 27924024, 29087512, 29126285, 19118055
- KCNQ3 (potassium voltage-gated channel subfamily Q member 3): inferred by curator [TRRUST]; PMID 29087512, 20926649
- GABRB3 (gamma-aminobutyric acid type A receptor subunit beta3): chromatin immunoprecipitation assay, inferred by curator [GTRD, TRRUST]; PMID 27924024, 29087512, 22765836
- NRP1 (neuropilin 1): chromatin immunoprecipitation assay, inferred by curator [GTRD, ReMap, TRRUST]; PMID 29087512, 16330548, 29126285, 27924024
- CD59 (CD59 molecule (CD59 blood group)): chromatin immunoprecipitation assay, inferred by curator [GTRD, ReMap, TRRUST]; PMID 29087512, 29126285, 27924024, 20421646
- CHGA (chromogranin A): chromatin immunoprecipitation assay, inferred by curator [GTRD, ReMap, TRRUST]; PMID 27924024, 29087512, 29126285, 19118055
- TH (tyrosine hydroxylase): chromatin immunoprecipitation assay, inferred by curator [GTRD, TRRUST]; PMID 29087512, 27924024, 16764822
